positive regulation of oxidative phosphorylation
Homo sapiens, Gene Ontology annotations

Any process that activates or increases the frequency, rate or extent of oxidative phosphorylation.

Identifier: GO:1903862
Synonyms: positive regulation of respiratory-chain phosphorylation; up regulation of oxidative phosphorylation; up regulation of respiratory-chain phosphorylation; up-regulation of oxidative phosphorylation; up-regulation of respiratory-chain phosphorylation; upregulation of oxidative phosphorylation
Parent terms: is a regulation of oxidative phosphorylation; is a positive regulation of cellular respiration
Regulates: positively regulates oxidative phosphorylation
Aspect: biological process
Evidence codes: IMP mutant phenotype

Genes annotated directly (3):
- NUPR1 (nuclear protein 1, transcriptional regulator): involved in, IMP PMID:30451898
- SIRT3 (sirtuin 3): involved in, IMP PMID:25023514
- VCP (valosin containing protein): involved in, IMP PMID:23498975
